# histone H2AK15 ubiquitin ligase activity

Organism: Mus musculus
Source: Gene Ontology annotations
Aspect: molecular function
Evidence codes: ISO sequence orthology

Catalysis of the transfer of a ubiquitin molecule to histone 2A at the lysine-15 residue.

Genes annotated directly (1):
- Rnf168 (ring finger protein 168): enables, ISO

Identifier: GO:0140858
Synonyms: histone ubiquitin ligase activity (H2A-K15 specific)
Parent terms: is a histone H2A ubiquitin ligase activity
